negative regulation of L-glutamine biosynthetic process
Sus scrofa, Gene Ontology annotations

Any process that stops, prevents or reduces the frequency, rate or extent of L-glutamine biosynthesis.

Identifier: GO:0062133
Parent terms: is a negative regulation of small molecule metabolic process; is a regulation of L-glutamine biosynthetic process; is a negative regulation of amino acid biosynthetic process
Regulates: negatively regulates L-glutamine biosynthetic process
Aspect: biological process
Evidence codes: IEA electronic annotation

Genes annotated directly (2):
- GLS (glutaminase): involved in, IEA
- ATCAY (ATCAY kinesin light chain interacting caytaxin): involved in, IEA
